PBMC-L3-Memory Regulatory T
Homo sapiens, Enrichr library Azimuth 2023

Set type: marker genes of a cell type
Resource: https://azimuth.hubmapconsortium.org/

Genes (9):
S100A4, AC133644.2, CTLA4, FCRL3, TRAC, IKZF2, B2M, TIGIT, FOXP3
